Set: decreased susceptibility to xenobiotic induced morbidity/mortality
Species: Mus musculus (genes given as human orthologs)
Database: Harmonizome dataset MGI Mouse Phenotype Associations 2023
Description: increase in the amount of a compound foreign to living organisms required to cause death or diseased state (Medical Subject Headings)
Set type: phenotype
Association: gene-phenotype associations from phenotyping studies of knockout mice
Measurement: association by various assays depending on phenotype

Genes (37):
A4GALT ACE AHR APBA3 BABAM1 CASP5 CAT CCL2 CLEC4D CLEC4E CREB3L3 CYP1A1 CYP2E1 DNASE1 DRD1 DRD2 FCER1G FCMR GNAZ IL33 INSR KDM1A MAP3K8 MGST2 MMP9
MTDH NPY1R OPRM1 PELI1 PIK3CB RASSF5 SERPINE1 SLCO1B7 SOSTDC1 TNFRSF14 TNFRSF1A ZDHHC9
